Gene set: MP:0004320 split sternum
Species: Mus musculus
Database: Enrichr library MGI Mammalian Phenotype 2017
Set type: genes associated with a phenotype

Genes (12):
Hoxb4, Fgfr2, Grhl2, Dmrt2, Trps1, Igf2r, Cdkn1c, Wdr19, Inpp5e, Tmem107, Hoxb2, Gsk3b
